Organism: Homo sapiens
Source: Enrichr library lncHUB lncRNA Co-Expression
Set type: genes whose expression correlates most with the named gene across public RNA-seq samples
Resource: https://amp.pharm.mssm.edu/lnchub/

Genes (100):
USP26, DEFB105A, MARCHF11, OR6Q1, OR4D11, OR2T34, TMPRSS12, DCD, FAM236C, GOLGA6B, OR2T27, GOLGA8G, OR5A1, OR1A2, TMEM225, CST8, OR4K2, DYRK2, CYLC2, CCT8L2, OR12D3, OR7A17, OR2M7, PRAMEF18, OR4K5,
OR10G3, ZIM3, OR6C75, GOLGA6A, ARSD, OR10W1, SCGB1C1, TRIM75, OR4D9, OR51V1, OR4C46, ADAM30, HCCS, TK1, OR10K2, TMPO, GLT6D1, SLC35G4, ZCCHC13, CATSPER4, OR8K1, GOLGA6D, OR6S1, SCGB1C2, GFRA4,
PCDHB1, SLC35G5, KRTAP6-3, DEFB118, OR4C5, DKKL1, BIRC5, OR9K2, OR2B3, OR1N2, GOLGA8F, OR6Y1, OR6C65, TEX54, DAOA, SYNGR2, OR10K1, PDK3, C20orf173, SLC19A4P, SLC36A3, OR4X1, FUCA2, FAM221B, OR52B2,
OR5C1, DEFB116, OR52A1, GJD4, OR5W2, MOSPD2, SPATA3, TAS2R39, LYPD4, GEMIN8, CBLL2, NFILZ, PRSS37, EXD1, SLC35G3, OR4D5, GSTT4, OR1A1, OR8H2, OR9Q1, PROP1, OR5AP2, TAAR5, OR10J5, GOLGA6C

Gene set: LINC01520
